Organism: Drosophila melanogaster
Source: ChIP-Atlas target genes
Method: ChIP-seq peaks within 1 kb of the transcription start site, averaged over public experiments; at most 1,000 genes are listed

Genes ranked by mean peak score (1000):
ome, stx, ras, p38b, CG9008, rno, mri, RAF2, Agpat3, Jupiter, Wdr62, kuz, B4, srl, SPoCk, mRpS14, Naa15-16, CG32533, cuff, CG13185, Indy, cnn, Golgin97, 14-3-3zeta, vig,
Nf1, mRpS17, Nop60B, ebd1, kra, SecS, Esyt2, Cftr, Eip75B, CG3788, Dph5, CG7737, CG9281, CG15601, TTLL4A, D19B, CG43293, mRpS33, Mnn1, l(3)05822, Pdp1, CG11596, RpL7, Ripalpha, egg,
Lcp9, CG3594, sut1, slv, E2f1, emp, CG3829, CG31223, Adss, coro, kri, S6k, Mapmodulin, Rm62, ATPCL, CG33791, CG18170, CG12104, nAChRbeta3, Spp, RpL22, CG9171, CG18135, Taf4, CG17261,
Vha44, Hmgs, eRF1, MtnA, CG8500, conv, Sps1, Karybeta3, crol, Ntan1, raw, ocm, CHES-1-like, srp, nanos, milt, CG11779, bnl, woc, CG8306, Ndf, Cyfip, Fkbp39, l(2)k10201, Non1,
lola, Larp4B, PAN2, AIMP1, l(2)34Fd, Rab14, Smurf, CG30105, ph-d, Nopp140, CG7148, CG30456, Pits, Setd3, Cse1, eIF2Bepsilon, Ocrl, CG7029, PolrMT, kay, atos, CG14339, Polr1D, Not1, Nt5c,
lbk, CG10731, fy, emb, RpL41, NaCP60E, Ptip, CG6231, Ltn1, CG9300, sgl, ap, Mccc1, Mnr, Acf, bip1, jigr1, su(sable), GAPcenA, CG7182, ex, Lrch, CLIP-190, RasGAP1, Hsc70-4,
CG9630, Ubc10, CG5033, CG5541, Uba1, CG14411, CG14408, Rsbp15, CG4860, mod(mdg4), Sarm, edl, net, Maf1, Galphai, kibra, CG31522, SmD3, Oda, Mrp4, Polr3A, CG11899, Tlk, RpL11, egr,
Sirt2, CG4360, nop5, gro, Df31, CG8939, CG6424, CG46315, ine, PGRP-SD, CG32373, pes, Rgl, ppan, CG8230, pzg, CG12974, ps, Fmr1, Rtca, CG4199, Synj, Fer2LCH, Fer1HCH, Capr,
IP3K1, CG34347, Cyt-c-p, Vha16-1, shn, mino, Rox8, RpS21, CG3104, CG2991, Trf2, Tm1, CG45218, RhoGAP92B, Rrp4, ItgaPS5, RpL34b, CG8132, CG34117, roh, eIF2Bdelta, RpL24, CG30414, CG16957, yin,
CG2930, dock, CG3862, caly, Lipt1, CG44242, CG42837, CG8064, CG14312, cu, AGBE, CG3156, CG18273, lolal, CG2162, osa, HmgZ, LanB1, POSH, Ns2, tapas, dikar, wech, Lrr47, Fatp1,
vsg, SH3PX1, CG30089, CG3847, Rab7, Epp, Mt2, Mhcl, CG6712, Akt, lost, CG30122, mam, Fmo-2, sesB, fray, CG7694, Ant2, CG3770, CG15861, CG31523, HisRS, CG6470, Bx, E(spl)mbeta-HLH,
Zaf1, CG14711, CG14442, mfr, Tsp66E, Su(Tpl), Rab5, Axud1, stg, dco, CG45544, Spn27A, CG34310, Atxn7, kraken, CG4291, arm, Hsc70-3, Dis3, Rrp5, COX7AL2, Psc, CG9436, Vti1b, Vha100-2,
mRpL53, eIF3a, CG33155, CG30349, CG1074, CCT8, AGO1, eIF4H1, CG34015, Moca-cyp, Mettl3, KrT95D, Gfat2, nrv1, Txl, Nedd4, CG10576, Tsp, CG8468, Top1, CG42340, CG3918, CG14629, CG6966, Noc3,
CG10053, sug, robo2, InR, Rab10, CG17068, sax, Nop17l, lin-52, CG15771, Exn, noi, Vha26, Polr1A, Blos1, tou, Ppn, CG33144, homer, Liprin-alpha, CG8314, bur, Mcm10, RtGEF, La,
tHMG1, CCT1, Sirt1, DnaJ-H, ast, S, CG10565, CG7272, HisT, pnr, cindr, CG32982, Pdk1, MESR6, Vha68-2, CG11788, CG10444, CG17834, Atet, Cpr64Ac, CG31743, CG17646, pAbp, SoYb, Diedel,
CG31875, CG2310, aru, Fim, CG5445, CG4733, SNF4Agamma, CG5292, Naa80, MED6, CG18766, hppy, SCAP, nudC, Hph, CG9674, CG7920, Usp10, Mthfs, CG34423, CG8112, Atpalpha, AgmNAT, p, CG8036,
Dlg5, Cul5, CG4970, Bicra, Elp6, Dic1, CheB38c, CG9331, HmgD, CycB, Sema1b, HPS4, CG42561, sty, ftz-f1, scny, Gyc76C, CG42637, mys, fs(1)h, Polr2F, plx, aop, Rab23, Pfdn5,
dom, Kdm2, CG30394, Su(P), CG4101, Mct1, CG14053, dpr6, rut, CG7987, mld, CG7458, vkg, bys, RpS6, Col4a1, CG31710, SpdS, Calr, Nuak, mus201, D12, Chrac-14, spir, aralar1,
srw, CG1316, CG11583, CG5885, CG4598, Tctp, SdhC, Lis-1, Hr4, Srp54k, Hsc70-5, Gen, Cyp6a9, Cyp6a20, CG8531, sced, pxb, geminin, Trp1, dgt5, Pop1, Mlc-c, DPCoAC, CG8545, CG5180,
Trf4-1, Vrp1, CG12163, SCaMC, Rala, chrb, Pxn, subdued, eIF3b, Patronin, NFAT, Ilp6, CG33116, CG2691, yps, CAP, dhd, TrxT, CG4198, lawc, Pak3, Gale, MFS14, Gbeta13F, ttk,
CG32032, hid, Rad51D, CG8046, CG4267, AdamTS-A, l(1)G0320, RpS28b, Sas10, CG15930, RpL23A, jim, Trpm, Top2, CG33695, wnd, RhoGAP16F, RhoGAP18B, CG9286, puf, ash2, Dscam1, CG2004, CG1785, roq,
rgn, mtd, inaE, Cul1, CG12159, mRpS11, Ns1, CtBP, CG8547, mtDNA-helicase, mRpL17, Tudor-SN, CG44774, senju, eIF3h, bun, Cyt-c1, qkr58E-2, qkr58E-1, Pfrx, bs, CG5757, CG5098, CG7149, CG42331,
csw, ZnT41F, wapl, mbm, CG11555, Tsp96F, Fib, CG3085, wit, sdt, eIF5B, armi, UbcE2H, CG46463, CG10600, Bsg, yem, RpS4, Dbp73D, Ctl2, RpS19b, Pdrg1, Pal1, Mef2, CG5854,
e(y)2b, CG4822, Tti1, Reg-2, Myo61F, ctrip, CG5853, P5cr-2, CG5823, ush, Ubc6, mura, mars, drk, RnpS1, CG6006, RpS20, CG17271, nero, apt, CG30184, CG1910, eIF3j, CG12290, NetA,
mub, EDTP, pippin, Rel, Nmdmc, Mst85C, CG14710, mge, et, Nulp1, tws, pdm3, Inos, pdgy, Zasp52, tsh, lig, CG32264, trbl, Nbr, Lac, CG9932, Noc2, mask, Tim10,
Ppcdc, Fsn, Dp, CG42497, CG42496, c12.2, c12.1, Sik3, CG4554, Snoo, CG7231, Tsp86D, SelR, Ste12DOR, mlt, Pect, CG16972, CG12863, e(y)3, Rcd-1, Nrt, CG10949, Arpc2, pnt, Pss,
SREBP, Nubp2, Prat, LKRSDH, fl(2)d, CG13339, kdn, gem, CG46319, CG4496, Gug, CG6983, chinmo, RpL24-like, CG5276, Srp54, Etl1, CtsL1, CG42806, E(spl)m3-HLH, und, Taf11, Mnt, Irk1, pum,
CG31689, rdx, ptc, CG3061, wun2, wun, Gar1, CG34396, Rho1, CG8414, dod, Arts, RpL18A, Reg-5, MESR4, Arc1, Kdm5, Tsp26A, Lk6, SPARC, IleRS, Hem, esc, Men-b, CG6051,
cype, Ncoa6, U3-55K, l(2)k01209, cv, cnk, boca, Vps13, Rpe, brk, IntS14, Hacd1, CG5080, PGRP-LC, CG6126, CG31287, CG1077, CG31793, px, M7BP, CG11362, TP53INP, nmo, Pop4, yki,
Gpat4, tara, Pepck1, PDZ-GEF, CG45087, CG13117, tty, fliI, Idh3a, Gpo1, CoRest, dlp, dlg1, caps, RecQ5, mts, cbt, alpha-Est8, Rack1, nej, kcc, Npc2a, Nap1, Got2, Dif,
BEAF-32, mio, daed, CG42371, CG15386, CG8180, velo, CG12896, Tet, RpS16, CG4294, NAT1, CG13192, peg, rhea, moody, Sym, Nepl20, Nepl19, Madm, LRP1, CG14757, RNaseZ, CG9062, CG13220,
CG12909, pnut, pit, mEFTs, for, Usp7, Pino, N, Doc3, Dhc36C, CG5004, Ac76E, tsu, CG34136, sqh, psq, kek1, dtn, omd, imd, flfl, Lasp, Dp1, CG43954, CG46385,
sick, Sar1, CG9752, Arms, CG31705, CG6724, Gnmt, CG3764, RhoL, DIP-epsilon, CysRS, CG30094, CG13982, Ziz, E23, CG7255, Nup358, CG12773, CG11417, CG7720, CG4866, APC10, Dap160, pths, Su(z)2,
CG1572, RpS13, CSN8, CG11109, Arf1, Mocs1, DNAlig3, CG6310, CG10621, Naglu, Mob2, Src42A, Mcr, CG14657, tun, tai, numb, cv-d, wb, RpS19a, Rok, Ptpmeg2, Pfas, Cbl, CG7556,
CG7453, vib, Nnp-1, Grx3, mfrn, Gp93, msk, dnc, Arp3, east, dre4, cyp33, Mmp1, CG34194, CG3358, hang, Ranbp21, Pax, Elys, CG13085, AnxB11, Alp12, Vha55, Snx3, CG9646,
CG3961, CG18545, mor, Hel89B, pico, Adsl, spz, Doa, Hers, CG11030, z, lap, boi, CG13907, CG10055, fal, PAN3, CG31759, Tmem131, heca, loco, mthl5, drongo, e(r), clu,
CG8441, temp, Rcc1, CG3071, AspRS-m, CycT, rost, Tret1-1, Pi3K21B, Nph, Nlp, CG1850, GstE12, Eip78C, ssp3, pll, WASp, TfIIA-L, RpS11, CG10962, eEF1alpha1, cic, Nelf-A, CG3337, CG12236,
Trl, CNBP, CG9849, CG42329, CG12316, mRpL35, PNPase, Mitofilin, MED19, Gprk2, Gdap2, CG7430, CG42788, Pat1, CG32369, Desat1, CG46427, CG17207, kermit, Lpin, Ip6k, Nup44A, ACC, Snp, Hip14,
Fen1, Dek, PolD1, CG44249, Apoltp, Ets21C, CG34288, CG12499, simj, l(3)73Ah, Shmt, Gdh, CG3726, CG32163, CG10376, CG10343, CG11686, Ace, Tep4, MEP-1, trol, puc, eIF4A, bbc, Tig,
Fic, Ae2, larp, Fpgs1, CG1463, CG32407, PXo, kud, Zcchc7, Spn77Ba, Dhit, CG32161, Pbp49, Pabp2, CG42516, pst, Sec63, CG3036, Eb1, Flad1, Vps33B, Sf3b1, Nle, Ilp8, Fur1

Factor: Max
